# Cytosolic iron-sulfur cluster assembly

Organism: Homo sapiens
Source: Harmonizome dataset Reactome Pathways 2024
Set type: pathway
Association: protein-pathway associations from curated pathways
Measurement: association by literature curation

Genes (13):
ABCB7, BRIP1, CIAO1, CIAO2B, CIAO3, CIAPIN1, ERCC2, MMS19, NDOR1, NUBP1, NUBP2, POLD1, RTEL1

Link: https://reactome.org/PathwayBrowser/#/R-HSA-2564830
